Curated gene-disease associations, DisGeNET
Organism: Homo sapiens

JOUBERT SYNDROME 24: TCTN2
JOUBERT SYNDROME 25: CEP104
JOUBERT SYNDROME 27: B9D1
JOUBERT SYNDROME 28: MKS1
JOUBERT SYNDROME 3: AHI1
JOUBERT SYNDROME 30: ARMC9
JOUBERT SYNDROME 31: CEP120
JOUBERT SYNDROME 32: SUFU
JOUBERT SYNDROME 33: PIBF1
JOUBERT SYNDROME 35: ARL3
JOUBERT SYNDROME 4 (disorder): NPHP1, RPGRIP1L, TMEM237
JOUBERT SYNDROME 5: CEP290
JOUBERT SYNDROME 6: TMEM67
JOUBERT SYNDROME 7: RPGRIP1L
JOUBERT SYNDROME 8 (disorder): ARL13B
JOUBERT SYNDROME 9 (disorder): CC2D2A
JUVENILE POLYPOSIS OF STOMACH: BMPR1A, SMAD4, ENG
JUVENILE POLYPOSIS/HEREDITARY HEMORRHAGIC TELANGIECTASIA SYNDROME (disorder): SMAD4
Jacobsen Distal 11q Deletion Syndrome: FLI1
Jalili syndrome: CNNM4
Jankovic Rivera syndrome: ASAH1
Jansen type metaphyseal chondrodysplasia: PTH1R
Jaundice, Chronic Idiopathic: ABCC2
Jaundice, Obstructive: ABCB4
Jejunal Atresia with Microcephaly and Ocular Anomalies: CENPF
Jensen syndrome: TIMM8A
Jerk Nystagmus: RPGRIP1
Jervell And Lange-Nielsen Syndrome 1: KCNQ1, KCNE1
Jervell-Lange Nielsen Syndrome: KCNQ1, KCNE1
Johanson-Blizzard syndrome: UBR1
Joint Instability: COMP, ZNF469, CHST14
Joint laxity: COMP, ZNF469, CHST14
Joubert syndrome with Jeune asphyxiating thoracic dystrophy: KIAA0586, CSPP1
Juberg-Marsidi syndrome: ATRX
Juvenile Neuroaxonal Dystrophy: NAGA, TECPR2
Juvenile Polyposis Coli: BMPR1A, SMAD4, ENG
Juvenile Pyruvate Dehydrogenase Complex Deficiency Disease: PDHA1, PDHB
Juvenile Sandhoff Disease: HEXB
Juvenile hemochromatosis: HJV
Juvenile macular degeneration: CNGB3, ABCA4
